Gene set: PMC4330385-supp Gkv024 nar-03005-x-2014-File010.pdf-82-ZBTB34 ZBTB34
Species: Homo sapiens
Database: Enrichr library Rummagene transcription factors
Study: PMC4330385
Set type: gene sets mined from supplementary tables of open-access papers
Resource: https://rummagene.com/

Genes (22):
- SH2D3C (SH2 domain containing 3C)
- DOLPP1 (dolichyldiphosphatase 1)
- ENDOG (endonuclease G)
- NIBAN2 (niban apoptosis regulator 2)
- FNBP1 (formin binding protein 1)
- SLC2A8 (solute carrier family 2 member 8)
- ASS1 (argininosuccinate synthase 1)
- RALGPS1 (Ral GEF with PH domain and SH3 binding motif 1)
- SH3GLB2 (SH3 domain containing GRB2 like, endophilin B2)
- ST6GALNAC6 (ST6 N-acetylgalactosaminide alpha-2,6-sialyltransferase 6)
- FAM78A (family with sequence similarity 78 member A)
- MIGA2 (mitoguardin 2)
- QRFP (pyroglutamylated RFamide peptide)
- FIBCD1 (fibrinogen C domain containing 1)
- SPOUT1 (SPOUT domain containing methyltransferase 1)
- AK1 (adenylate kinase 1)
- NCS1 (neuronal calcium sensor 1)
- GOLGA2 (golgin A2)
- PIP5KL1 (phosphatidylinositol-4-phosphate 5-kinase like 1)
- ANGPTL2 (angiopoietin like 2)
- GARNL3 (GTPase activating Rap/RanGAP domain like 3)
- PHYHD1 (phytanoyl-CoA dioxygenase domain containing 1)
